Organism: Homo sapiens
Source: KEA3, STRING.bind library
Content: physical partners from STRING

Interacting proteins (26):
CASP9, CCNL2, CNOT7, CNOT8, DCAF7, DYNLL2, FAM117B, FAM53C, FNTA, FNTB, FOXR2, GRIN2A, HIPK4, MAP3K5, PHYHIP, PRKACA, PRKACB, PUM2, RNF169, SNCA, SRSF2, SRSF6, SRSF7, SUMO2, SUMO3,
SUMO4

Kinase: DYRK1A (dual specificity tyrosine phosphorylation regulated kinase 1A)
